microRNA set: olfactory bulb mitral cell layer development (GO:0061034)
Species: Mus musculus
Database: miEAA, GO Annotations indirect mature

microRNAs (43):
mmu-miR-291b-5p, mmu-miR-297b-3p, mmu-miR-3110-5p, mmu-miR-466g, mmu-miR-26a-5p, mmu-miR-467f, mmu-miR-302b-3p, mmu-miR-129-2-3p, mmu-miR-5125, mmu-miR-717, mmu-miR-291a-3p, mmu-miR-495-3p, mmu-miR-1192, mmu-miR-541-5p, mmu-miR-3473d, mmu-miR-466d-3p, mmu-miR-295-3p, mmu-miR-291a-5p, mmu-miR-3064-5p, mmu-miR-466e-3p, mmu-miR-466n-3p, mmu-miR-126a-5p, mmu-miR-466a-3p, mmu-miR-3085-3p, mmu-miR-302a-3p,
mmu-miR-664-3p, mmu-miR-669m-3p, mmu-miR-466l-3p, mmu-miR-674-5p, mmu-miR-467g, mmu-miR-3065-5p, mmu-miR-3097-3p, mmu-miR-294-3p, mmu-miR-295-5p, mmu-miR-105, mmu-miR-129-1-3p, mmu-miR-302d-3p, mmu-miR-150-5p, mmu-miR-509-5p, mmu-miR-5127, mmu-miR-294-5p, mmu-miR-7a-5p, mmu-miR-1896
